Gene list: itgb1
Organism: Homo sapiens
Source: Harmonizome dataset GeneRIF Biological Term Annotations
Set type: biological term
Association: gene-biological term associations from literature-supported statements describing functions of genes
Measurement: association by literature curation
integrin, beta 1 (fibronectin receptor, beta polypeptide, antigen CD29 includes MDF2, MSK12). Integrins are heterodimeric proteins made up of alpha and beta subunits. At least 18 alpha and 8 beta subunits have been described in mammals. Integrin family members are membrane receptors involved in cell adhesion and recognition in a variety of processes including embryogenesis, hemostasis, tissue repair, immune response and metastatic diffusion of tumor cells. This gene encodes a beta subunit. Multiple alternatively spliced transcript variants which encode different protein isoforms have been found for this gene. [provided by RefSeq, Jul 2008] (NCBI Entrez Gene Database, 3688)

Genes (24):
- CDH1 (cadherin 1)
- GRB2 (growth factor receptor bound protein 2)
- HOXD1 (homeobox D1)
- ITGA6 (integrin subunit alpha 6)
- ITGAL (integrin subunit alpha L)
- ITGB1 (integrin subunit beta 1)
- ITGB3 (integrin subunit beta 3)
- LAMA4 (laminin subunit alpha 4)
- LAMB3 (laminin subunit beta 3)
- LAMC2 (laminin subunit gamma 2)
- MAPK1 (mitogen-activated protein kinase 1)
- MAPK14 (mitogen-activated protein kinase 14)
- MAPK3 (mitogen-activated protein kinase 3)
- MIR124-1 (microRNA 124-1)
- MIR124-2 (microRNA 124-2)
- MIR124-3 (microRNA 124-3)
- MIR134 (microRNA 134)
- MIR29C (microRNA 29c)
- MMP2 (matrix metallopeptidase 2)
- PIK3R3 (phosphoinositide-3-kinase regulatory subunit 3)
- RAD9A (RAD9 checkpoint clamp component A)
- SDC4 (syndecan 4)
- SPP1 (secreted phosphoprotein 1)
- TGM2 (transglutaminase 2)
